GO term: camalexin binding
Species: Arabidopsis thaliana
Database: Gene Ontology annotations
Description: Binding to camalexin.
Identifier: GO:2001147
Synonyms: 3-(1,3-thiazol-2-yl)-1H-indole binding
Parent terms: is a sulfur compound binding
Aspect: molecular function
Evidence codes: IDA direct assay

Genes annotated directly (2):
- GSTF2 (glutathione S-transferase PHI 2): enables, IDA PMID:21631432
- GSTF6 (glutathione S-transferase 6): enables, IDA PMID:21631432
